Organism: Candida albicans SC5314
Source: Gene Ontology annotations
Aspect: biological process
Evidence codes: IBA biological aspect of ancestor; IEA electronic annotation

Genes annotated directly (4):
- BUB1 (protein kinase): acts upstream of or within, IEA
- IPL1 (aurora kinase): acts upstream of or within, IEA
- MAD2 (spindle checkpoint protein): acts upstream of or within, IEA
- MPS1 (serine/threonine/tyrosine protein kinase): involved in, IBA

GO term: meiotic spindle assembly checkpoint signaling
A signal transduction process that contributes to a meiotic spindle assembly checkpoint, that delays the metaphase/anaphase transition of a meiotic cell cycle until the spindle is correctly assembled and chromosomes are attached to the spindle.
Identifier: GO:0033316
Synonyms: meiotic spindle assembly checkpoint; signal transduction involved in meiotic spindle assembly checkpoint
Parent terms: is a meiotic spindle checkpoint signaling; is a spindle assembly checkpoint signaling
Child terms with annotated genes: meiosis I spindle assembly checkpoint signaling (2)
